# LIM domain binding

Organism: Caenorhabditis elegans
Source: Gene Ontology annotations
Aspect: molecular function
Evidence codes: IPI physical interaction

Binding to a LIM domain (for Lin-11 Isl-1 Mec-3) of a protein, a domain with seven conserved cysteine residues and a histidine, that binds two zinc ions and acts as an interface for protein-protein interactions.

Genes annotated directly (3):
- scpl-1 (CTD small phosphatase-like protein 1): enables, IPI with lim-9 PMID:19244614
- ldb-1 (LIM domain-binding protein 1;LIM interaction domain-containing protein): enables, IPI with ceh-14 PMID:10993673; IPI with mec-3 PMID:10993673
- swan-1 (WD_REPEATS_REGION domain-containing protein): enables, IPI with unc-115 PMID:16980389

Identifier: GO:0030274
Parent terms: is a protein domain specific binding
